Organism: Homo sapiens
Source: Harmonizome dataset Pathway Commons Protein-Protein Interactions
Set type: interacting protein
Association: protein-protein associations from low-throughput or high-throughput protein-protein interaction data
Measurement: association by data aggregation

Genes (614):
ABCF1, ABR, ACAP2, ACIN1, ACOT11, ACTN4, ADAM10, ADRM1, AGK, AHNAK, AIDA, AKT1S1, ANKRD11, ANXA1, ANXA11, ANXA2, ANXA3, ANXA4, ANXA5, ANXA6, ANXA7, ANXA9, AP1G1, AP1M2, AP2A1,
AP2B1, AP3B1, AP3D1, AP3M1, AP3S1, APP, ARAP1, ARCN1, ARF1, ARF4, ARHGAP35, ARHGAP8, ARHGEF10L, ARL1, ARL2, ARL6IP1, ARL8A, ASAH1, ASPSCR1, ATAD3A, ATG5, ATG7, ATM, ATP6V0C, ATP6V0D1,
ATP6V1A, ATP6V1B2, ATP6V1C1, ATP6V1C2, ATP6V1D, ATP6V1E1, ATP6V1G1, ATP6V1H, BAZ1A, BAZ1B, BCAP29, BCAP31, BCCIP, BET1, BIN1, BLOC1S5, BLOC1S6, C1orf35, C9orf72, CAB39, CACYBP, CADM1, CADPS2, CALR, CANX,
CASK, CCDC50, CCND1, CCT3, CCT4, CCT5, CCT8, CDC42, CDC42BPB, CDC5L, CDIPT, CDK1, CDK4, CDK5, CENPV, CEP55, CFL1, CHD3, CHD4, CHMP1A, CHMP1B, CHMP2A, CHMP5, CHP1, CISD2,
CKAP5, CLNS1A, CLTA, CLTC, CNN2, CNPY3, COG3, COG4, COMMD3, COPB1, COPB2, COPE, COPG1, COPZ1, CPNE1, CPNE3, CSNK1A1, CSNK2A1, CSNK2A2, CSNK2B, CTNNB1, CTNND1, CWC22, CWC27, DCAF1,
DCC, DCTN2, DCTN3, DDB1, DDX1, DDX17, DDX3X, DDX3Y, DDX5, DGKK, DGKQ, DHX15, DHX9, DIAPH1, DIDO1, DIMT1, DKC1, DNM2, DNMBP, DOCK1, DOCK5, DOCK6, DPY30, DST, DUSP3,
DYNC1H1, DYNC1I2, DYNC1LI2, DYNLL1, ECSIT, EDC4, EEF1A1, EEF1A1P5, EEF1A2, EGFR, EHD1, EHD4, EIF2B1, EIF2B3, EIF2B4, EIF2B5, EIF2D, EIF2S1, EIF2S2, EIF2S3, EIF3E, EIF3K, EIF4E3, EIF5A2, EIPR1,
ELMO3, ENY2, EPB41L1, EPB41L2, EPB41L3, EPHA2, EPS8, EPS8L2, EPS8L3, ERGIC1, ERGIC3, ERLIN1, ERLIN2, EXOC1, EXOC2, EXOC3, EXOC4, EXOC5, EXOC6, EXOC7, EXOC8, EZR, FGD4, FKBP3, FLNB,
FLOT1, FNBP1L, FRMPD3, FUS, GAA, GBF1, GDI2, GID8, GIGYF2, GLYR1, GNA11, GNAI1, GNAI2, GNAI3, GNAS, GNB1, GOLGA2, GOLIM4, GOLPH3, GOPC, GOSR1, GOSR2, GPATCH8, GPRC5A, GRB2,
GRIPAP1, GSK3B, HCFC1, HGS, HLA-C, HNRNPA2B1, HNRNPM, HNRNPU, HOOK1, HSPA12A, HSPA1B, HSPA1L, HSPA5, HTT, IGF2BP3, ILF2, ILKAP, IPCEF1, IQGAP1, IQGAP2, IQGAP3, IRF3, IST1, JAK1, KANK1,
KCTD9, KHSRP, KIF1A, KIF20B, KIF2A, KIF4A, KIF5B, KIFC1, KLC1, KLC2, KLC4, LAMP1, LGMN, LGR5, LIN7C, LMO7, LRCH4, LRP10, LYAR, MAD1L1, MAD2L1, MAP2K3, MAP2K4, MAPK1, MAPK14,
MAPK3, MAPK7, MAPK8, MAPK8IP3, MAPKAPK3, MAPRE1, MARK2, MCM2, MLLT3, MOSPD2, MRE11, MRPS27, MTOR, MVP, MYH9, MYL6, MYL6B, MYO7B, MYOF, NAF1, NAPG, NCAPG, NCK1, NEDD8, NELFB,
NIBAN2, NME4, NMT1, NRAS, NRBP1, NSF, NSMCE3, NTN1, NUDC, NUMA1, NUP50, OSBP, OSBPL10, PDCD4, PDCD6, PDCD6IP, PDS5A, PDS5B, PFKP, PGAM5, PHB1, PHB2, PIK3C2B, PIK3R1, PIN1,
PIP4K2A, PIP4K2B, PIP4K2C, PITPNA, PITPNB, PKN2, PLA2G12A, PLA2G4A, PLA2G4B, PLEC, PLEK2, PLEKHA2, PLEKHA5, PLEKHA7, PLEKHF2, PLEKHG3, PLEKHH1, PLIN3, PLS1, PNN, POLD1, PPM1A, PPP1CA, PPP1CB, PPP1R7,
PPP1R9B, PPP2CA, PPP4R3A, PPP5C, PRAF2, PRKAB1, PRKAG1, PRKAR2A, PRKCD, PRKDC, PRMT5, PRP4K, PSEN1, PTBP1, PTK2, PTP4A1, PTPN1, QARS, RAB10, RAB11B, RAB13, RAB14, RAB17, RAB18, RAB19,
RAB1A, RAB21, RAB23, RAB2A, RAB33B, RAB35, RAB3GAP1, RAB43, RAB5A, RAB5B, RAB5C, RAB6A, RAB7A, RAB8A, RAB9A, RABAC1, RABEP1, RABL3, RABL6, RAC1, RACGAP1, RACK1, RALA, RALB, RAN,
RANBP1, RANBP17, RANBP9, RANGAP1, RAP1A, RAP1GDS1, RAP2B, RAPGEF4, RASL11A, RBFA, RBX1, RFC4, RHEB, RHOA, RHOT1, RHOT2, RIF1, RIMS1, RINT1, RMND1, RNPS1, RPL10A, RPL13, RPL23, RPL28,
RPL38, RPL5, RPS10, RPS13, RPS15, RPS24, RPS6KA5, RRAS2, RSF1, RSU1, RTCB, RTN3, RTRAF, RUVBL1, SACM1L, SAP18, SAR1A, SCAMP1, SCAMP2, SCAMP3, SCARB2, SCFD1, SCFD2, SCML1, SCOC,
SCP2, SDF4, SEC22B, SEC23A, SEC31A, SEC61A1, SEC61B, SEL1L, SEPTIN10, SEPTIN11, SEPTIN14, SEPTIN2, SEPTIN7, SEPTIN8, SEPTIN9, SETD1A, SFT2D3, SGK3, SHB, SIGMAR1, SKP1, SLC25A33, SLC30A9, SMAD2, SMAD4,
SMC1A, SMC2, SMC3, SMC4, SNAP23, SNF8, SNPH, SNRPB, SNX1, SNX12, SNX13, SNX14, SNX2, SNX3, SNX4, SNX5, SPECC1L, SPTBN1, SRRM1, SRRM2, STAG1, STAM, STAMBPL1, STARD10, STARD5,
STAT1, STAT3, STEAP3, STOML2, STX12, STX16, STX17, STX18, STX3, STX4, STX5, STXBP2, STXBP3, SUMO1, SWAP70, SYK, SYNE2, SYNJ2BP, TAF2, TAGLN2, TAP1, TAP2, TBC1D4, TCP1, TEC,
TFG, TFRC, TJP1, TJP2, TLN1, TLN2, TM9SF1, TMED10, TMEM109, TNFAIP8, TOM1, TP53BP2, TPX2, TRAF6, TRAPPC3, TRAPPC4, TRIM24, TRIM28, TRRAP, TSGA10, TUBA1A, TUBA1C, TUBB, TXLNA, TXLNG,
UBC, UCHL3, UHRF1, ULK3, UNC93B1, URGCP, USE1, USH1C, USP8, USP9X, VAC14, VAMP3, VAMP7, VAMP8, VANGL1, VAPA, VAPB, VASP, VAT1, VAV2, VIPAS39, VPS16, VPS18, VPS25, VPS26A,
VPS28, VPS29, VPS33A, VPS33B, VPS35, VPS36, VPS37B, VPS4A, VPS4B, VPS51, VPS52, VPS53, VTA1, VTI1A, WASF2, WASHC2A, WASL, WDR26, WDR77, WNK1, WRNIP1, XPO4, XPO5, XPO7, XPOT,
YBX1, YBX3, YWHAB, YWHAE, YWHAG, YWHAH, YWHAQ, ZC3H18, ZFPL1, ZFYVE1, ZRANB2, ZW10, ZWILCH, ZWINT

Gene set: EIF2B2
eukaryotic translation initiation factor 2B, subunit 2 beta, 39kDa. This gene encodes the beta subunit of eukaryotic initiation factor-2B (EIF2B). EIF2B is involved in protein synthesis and exchanges GDP and GTP for its activation and deactivation. [provided by RefSeq, Aug 2011] (NCBI Entrez Gene Database, 8892)
Link: http://www.ncbi.nlm.nih.gov/gene/8892
